GO term: dopamine neurotransmitter receptor activity
Species: Sus scrofa
Database: Gene Ontology annotations
Description: Combining with the neurotransmitter dopamine to initiate a change in cell activity.
Identifier: GO:0004952
Parent terms: is a postsynaptic neurotransmitter receptor activity
Child terms with annotated genes: dopamine neurotransmitter receptor activity, coupled via Gs (2); dopamine neurotransmitter receptor activity, coupled via Gi/Go (3)
Aspect: molecular function
Evidence codes: IEA electronic annotation

Genes annotated directly: enables, IEA (5):
DRD3, DRD1, DRD5, DRD2, DRD4
